GO term: negative regulation of cardiac muscle contraction
Species: Homo sapiens
Database: Gene Ontology annotations
Description: Any process that stops, prevents, or reduces the frequency, rate or extent of cardiac muscle contraction.
Identifier: GO:0055118
Parent terms: is a negative regulation of heart contraction; is a negative regulation of striated muscle contraction; is a regulation of cardiac muscle contraction
Regulates: negatively regulates cardiac muscle contraction
Child terms with annotated genes: negative regulation of cardiac muscle cell contraction (2)
Aspect: biological process
Evidence codes: IDA direct assay; IEA electronic annotation; ISS sequence or structural similarity; TAS traceable author statement

Genes annotated directly (5):
- ADRB3 (adrenoceptor beta 3): involved in, IDA PMID:9769330
- MIR30E (microRNA 30e): involved in, ISS
- PIK3CG (phosphatidylinositol-4,5-bisphosphate 3-kinase catalytic subunit gamma): involved in, TAS PMID:19147653
- SRI (sorcin): involved in, IEA
- ZC3H12A (zinc finger CCCH-type containing 12A): involved in, ISS; IEA

Further genes annotated to more specific terms (2):
- ADCY10 (adenylate cyclase 10)
- BIN1 (bridging integrator 1)
